Phenotype: ventral longitudinal muscle cell
Species: Drosophila melanogaster
Database: FlyBase phenotype annotations (phenotypic class, or the anatomical structure affected)
Description: Any muscle cell (FBbt:00005074) that is part of some ventral longitudinal muscle (FBbt:00058315).
Identifier: FBbt:00000482
Parent terms: is a longitudinal muscle cell; is a larval internal muscle cell; part of ventral longitudinal muscle
Child terms with annotated genes: mesothoracic ventral longitudinal muscle cell (2); metathoracic ventral longitudinal muscle cell (2); A1-7 ventral longitudinal muscle cell (36); abdominal 8 ventral longitudinal muscle cell (1); muscle cell of ventral longitudinal muscle 3 (21); muscle cell of ventral longitudinal muscle 4 (13); muscle cell of ventral longitudinal muscle 2 (4); muscle cell of ventral longitudinal muscle 1 (12)

Genes whose perturbation gives this phenotype (15):
- C3G (C3G guanyl-nucleotide exchange factor): C3G<MS> PMID:20209136
- cpx (complexin): cpx<SH1> (third instar larval stage) PMID:29630591
- ed (echinoid): ed<slH8> PMID:16858411; ed<1X5> PMID:16858411
- Grip (Glutamate receptor interacting protein): Grip<ex36> PMID:14729572; Grip<ex36> PMID:16858411; Grip<ex122> PMID:14729572
- htl (heartless): htl<80> (embryonic stage) PMID:9187139
- kon (kon-tiki): kon<F2-5> PMID:18039972; kon<NP7048> PMID:21387145
- lola (longitudinals lacking): lola<unspecified> PMID:10479449
- mas (masquerade): mas<x124> PMID:7851790; mas<xs76> PMID:7851790
- Nos (Nitric oxide synthase): Nos<C> (third instar larval stage) PMID:29630591; Nos<Δ15> (third instar larval stage) PMID:29630591
- Nuak (Nuak family kinase): Nuak<17289> (larval stage) PMID:32320396
- Six4 (Six4): Six4<289> PMID:16595131
- sli (slit): sli<2> PMID:20685961
- spi (spitz): spi<1> PMID:9570772
- vg (vestigial): vg<null> PMID:20685961
- vn (vein): vn<10567> PMID:9334331

Further genes annotated to more specific terms (38):
- if (inflated)
- tum (tumbleweed)
- Amph (Amphiphysin)
- LanB1 (LanB1)
- Poxm (Pox meso)
- klar (klarsicht)
- Tig (Tiggrin)
- myo (myoglianin)
- mys (myospheroid)
- cora (coracle)
- bocks (bocksbeutel)
- tn (thin)
- Sec5 (Secretory 5)
- Fas3 (Fasciclin 3)
- bsd (back seat driver)
- KaiR1D (Kainate-type ionotropic glutamate receptor subunit 1D)
- Dyb (Dystrobrevin)
- DAAM (Dishevelled Associated Activator of Morphogenesis)
- l(3)neo38 (lethal (3) neo38)
- rho (rhomboid)
- tok (tolkin)
- unc-13 (unc-13)
- stau (staufen)
- mir-8 (mir-8 stem loop)
- vnd (ventral nervous system defective)
- polo (polo)
- insc (inscuteable)
- SH3PX1 (SH3 and PX domain containing 1)
- numb (numb)
- tey (teyrha-meyrha)
- beta4GalNAcTA (beta1,4-N-acetylgalactosaminyltransferase A)
- iav (inactive)
- Pen (Pendulin)
- Sol1 (Sol1)
- Smn (survival motor neuron)
- Fmr1 (Fragile X messenger ribonucleoprotein 1)
- ReepA (Receptor expression enhancing protein A)
- robo1 (roundabout 1)
